GO term: protein sialylation
Species: Homo sapiens
Database: Gene Ontology annotations
Description: A protein modification process that results in the addition of a sialic acid unit to the end of an oligosaccharide chain in a glycoprotein.
Identifier: GO:1990743
Parent terms: is a protein modification process; is a sialylation
Aspect: biological process
Evidence codes: IDA direct assay

Genes annotated directly (2):
- ST3GAL1 (ST3 beta-galactoside alpha-2,3-sialyltransferase 1): involved in, IDA PMID:8027041
- ST6GALNAC2 (ST6 N-acetylgalactosaminide alpha-2,6-sialyltransferase 2): involved in, IDA PMID:10742600
